NFE2 (nuclear factor, erythroid 2)
Homo sapiens, TFLink, small-scale evidence

Targets (5):
- AKR1C2 (aldo-keto reductase family 1 member C2): chromatin immunoprecipitation assay, electrophoretic mobility shift assay, inferred by curator [GTRD, HTRI]; PMID 27924024, 22900683, 16478829
- GCLC (glutamate-cysteine ligase catalytic subunit): chromatin immunoprecipitation assay, inferred by curator [GTRD, ReMap, TRRUST]; PMID 16054171, 29087512, 29126285, 27924024
- GSS (glutathione synthetase): chromatin immunoprecipitation assay, inferred by curator [GTRD, ReMap, TRRUST]; PMID 15890065, 29087512, 29126285, 27924024
- HBE1 (hemoglobin subunit epsilon 1): inferred by curator [TRRUST]; PMID 29087512, 8423810
- TBXA2R (thromboxane A2 receptor): chromatin immunoprecipitation assay, electrophoretic mobility shift assay, inferred by curator [HTRI, ReMap, TRRUST]; PMID 18698092, 29087512, 29126285, 22900683
